# apical cortex

Organism: Rattus norvegicus
Source: Gene Ontology annotations
Aspect: cellular component
Evidence codes: IBA biological aspect of ancestor; IDA direct assay; IEA electronic annotation; ISO sequence orthology; ISS sequence or structural similarity

The region that lies just beneath the plasma membrane on the apical edge of a cell.

Genes annotated directly (7):
- Fabp1 (fatty acid binding protein 1): located in, IDA PMID:10666570
- Fabp2 (fatty acid binding protein 2): located in, IDA PMID:10666570
- Hamp (hepcidin antimicrobial peptide): located in, IDA PMID:15684344
- Insc (INSC, spindle orientation adaptor protein): is active in, IBA
- Myo5b (myosin Vb): located in, ISS; ISO
- Sapcd2 (suppressor APC domain containing 2): located in, IEA; ISO
- Sptbn5 (spectrin, beta, non-erythrocytic 5): located in, IEA; ISO

Genes annotated directly: located in, ISO (4):
- Khdc3 (KH domain containing 3, subcortical maternal complex member)
- Nlrp5 (NLR family, pyrin domain containing 5)
- Prkcz (protein kinase C, zeta)
- Tchp (trichoplein, keratin filament binding)

Further genes annotated to more specific terms (1):
Gpsm2

Identifier: GO:0045179
Parent terms: is a cell cortex region
Child terms with annotated genes: raps-insc complex (2)
